Gene list: SART3
Species: Homo sapiens
Database: Enrichr library BioPlex 2017
Set type: proteins that physically interact with the named protein or belong to its complex
Resource: http://bioplex.hms.harvard.edu/

Genes (76):
ACAD11, BRIX1, CDKN2AIP, CENATAC, DDX24, DDX31, DHX30, DHX57, ELAVL4, FCF1, FTSJ3, GTPBP4, H2AC11, HP1BP3, LARP1, LARP7, LSM2, LSM3, LSM4, LSM5, LSM6, MEPCE, MPHOSPH10, NAA38, NOC4L,
NOL12, NOP2, NSA2, POP1, POP7, PPAN-P2RY11, PRPF3, PRPF31, PRPF4, RBM28, RBMS3, RPF1, RPL10A, RPL13, RPL13A, RPL17, RPL19, RPL26L1, RPL27, RPL3, RPL37A, RPL4, RPL6, RPL7A, RPL7L1,
RPLP2, RPS15, RPS26P11, RPS3, RPS3A, RPS8, RRP12, RRP1B, SNRPD2, SNRPE, SNRPF, SNRPG, SNRPN, SPTY2D1, TOE1, TUT1, USP15, YBX1, YBX3, ZNF169, ZNF48, ZNF574, ZNF589, ZNF845, ZSCAN21,
ZSCAN25
